Organism: Homo sapiens
Source: Harmonizome dataset DISEASES Text-mining Gene-Disease Association Evidence Scores
Set type: disease
Association: gene-disease associations from automated text-mining of biomedical literature
Measurement: association by text-mining

Genes (608):
FGFR2, FGFR3, MSX2, TWIST1, GLI3, FGFR1, NOG, DLL3, FRAS1, MESP2, ARID1B, HOXD13, NELL1, EFNB1, LFNG, FREM2, RUNX2, FGF1, FREM1, EVC, RAB23, SF3B4, ALX4, HES7, GJA1,
SHH, EVC2, DHCR7, RECQL4, BMP4, IHH, GDF5, FGF10, FGF8, MSX1, NCOA1, FBXW4, NECTIN4, LMBR1, DLX5, CCNQ, RPS6KB2, FLNB, EVX2, IL11RA, BMP2, WDR35, PTER, TGFB3, PDE4D,
FGF4, SNX13, ZP2, FGFR4, FGF9, CYP51A1, POR, CACNA1C, DLX1, C1QTNF3, SMOC1, ALPL, TP63, PRKAR1A, FERD3L, NEK1, FREM3, PTCH1, FBN1, CRIM1, ALPG, ALPP, ROR2, FBN2, PJA1,
SEM1, IDS, NEU1, C17orf67, GLB1, TULP4, FGF7, NOTCH1, ARSB, BMP7, DNASE1L2, DHODH, LRP4, FGF2, MECOM, ADAMTS20, HOXD12, FUZ, KLF10, CYP21A2, NKX3-2, NUBP2, GALNS, POLR1F, ATRNL1,
IDUA, TGFBR2, EFNA4, TINAGL1, FGFRL1, SOST, CHST3, BMPR1B, SOX9, HEMK1, HOXD1, BGLAP, NUBP1, VWA2, MEGF8, PIK3R2, PRRX2, WNT9A, BPNT2, JAG1, DYNC2H1, IFT80, EN1, BMP3, HOXD11,
GNPTAB, KIF7, SOSTDC1, GNAS, TCF12, COL26A1, TGFB1, ISOC1, AXIN2, MNX1, EFTUD2, OFD1, TGFB2, DLX6, PORCN, CKAP5, NECTIN1, DDX11, DDX11L8, IRF6, TGFBR1, RNPS1, LAMA5, WNT7A, BARX2,
HMX2, FBLN1, HAND2, SUFU, COLEC11, CCNL2, FRS2, DLG2, TBX6, GPC3, MMP23B, SP7, HOXA4, GDF7, CHD2, ASXL3, CYP17A1, CDON, STRA6, HOXA13, ZFHX4, RLIM, KLF7, FGF3, NUDT6,
IBSP, ADAMTS9, CKM, BRD4, ARSH, CTSK, YIPF4, PLS3, CANT1, FOXK2, FZR1, MAN2B1, EIF4A3, CER1, PCYT1B, WIPF1, CYP19A1, TWIST2, GDF6, CHRDL1, COL2A1, SBDS, FGF18, ERCC6, MYO9A,
EIF6, TTC21B, IGF1R, NPNT, GAS1, SPP1, NOTCH2, NOTCH2NLA, ADAMTSL4, C3orf18, HOXD8, LRP5, ALX3, LRP6, MAPKAPK3, GDF11, HIP1, DOK7, ALX1, MIR4315-1, MIR4315-2, WIF1, UPF3B, MAT1A, TCOF1,
E4F1, TCF3, APPL1, SALL1, ANKH, HRAS, GREM1, PGAM2, BMPER, EP300, STARD8, PART1, VPREB1, RAPSN, PAX9, POFUT1, CIDEB, FNDC3B, SRA1, PRPS1L1, OGN, KIF27, ADO, CDK10, CHURC1,
WDR19, ESRP1, PTH, PYGO2, FAM120A, PHEX, CASS4, PDE1C, SPRY1, PRRX1, RARRES1, STRC, STRCP1, SLC17A5, ATRN, CTSA, EFNA2, MYCN, SPTA1, NAGLU, SH3PXD2B, TNNT3, BBS9, DOCK3, GRIP1,
TBX5, FGF19, HOXD3, FUCA2, TBX4, PAX1, GNLY, AKAP5, GOSR2, CACNA2D2, BAG4, BGN, EBP, WNT2, TRPV6, COG1, CYP26B1, AGA, DEFA1, DEFA1B, ACP3, LIG3, GUSB, GET4, BMP10,
ARSD, AFDN, SFRP2, CUL4B, CHD7, SP8, IKBKG, BRIP1, KCNJ2, PTPRO, ADAMTS5, PRAC1, ABHD5, USB1, HMCN1, SLC30A2, BMPR1A, EXT2, PKD1P6, FGF6, HOXD10, SYCN, SEMA5A, IGF2BP3, CRMP1,
GJC2, DLX4, NDE1, ADAM23, SPARC, CNTN4, RECQL5, FN1, DCN, BMP6, SP6, SRY, PTHLH, WRNIP1, CHRD, FUCA1, TSHR, ABCC9, RBPJ, CLEC3A, WRN, CLEC2B, SMAD2, GRB2, EMX2,
SHOC2, KIF3A, ALDH1A3, BHLHE41, FMN1, SOX6, AMBN, ZEB2, INHBA, BHLHE40, HOPX, GPC1, EPHA7, PDE4B, CCM2, OCM2, PHF12, PTCH2, HDAC4, OCM, ABHD14A, CHSY1, SNRPN, PPP3R1, FARP2,
ADAMTSL2, KARS1, TBX3, TRPS1, WNT11, COX16, HSH2D, BBS4, ADAMTS10, TARP, EXD2, PAPLN, RECQL, PHF6, MEGF6, CENPL, TWNK, ADAM21, SUSD6, B3GLCT, SLC39A9, GNA15, KIAA0586, GCK, GNA11,
DCAF5, STK25, SLC8A3, DAZAP2, STX16, WNT5A, VANGL2, GALNT16, SYNJ2BP, CHSY3, THEM4, RAI1, MGAT5, KIF1A, ERCC2, KCNB2, HTN3, LTBP3, CHD6, SLURP1, STX5, D2HGDH, LTBP2, ALG6, ADAMTS17,
NR3C2, RORA, PRKG2, COMP, SEMA3A, LPCAT3, EXT1, GPR35, TGM6, ATRX, FLII, DNM3, HEY2, PASK, MATN3, WWTR1, FGD1, ADAMTS12, LAX1, PAPSS2, JAG2, PRLH, ERH, ADAMTS7, SRSF5,
NOTCH3, WNK4, NOTCH4, ACTN1, CHD1, WNK1, PDE4A, SCD5, DLK1, TRPV4, COL9A3, GPC5, HDLBP, PDE3A, ADCY2, REN, STK39, GHRH, ARSL, WNT1, LTBP1, CHRM1, DNAH8, COL9A1, PMP22,
WNT3A, PGM3, FGR, GML, DIRAS3, NEFM, LRP2, CTNND2, COL9A2, CASP2, DAD1, HHIP, AMER1, SMAD4, ADAM28, ZIC2, ADD2, SMO, ADAR, MTM1, LORICRIN, PCNT, CNTLN, BCOR, CISH,
EN2, SUOX, FHL1, SELENON, TALDO1, SMAD5, PPOX, MACROH2A1, DLG3, ACVR2A, CDAN1, CREB1, FZD1, GYPE, BOC, PROKR2, RYR1, SIX2, KMT2B, WNT10B, MYOT, ILK, MAGEA4, DVL1, ANXA1,
CBL, CREBBP, SYNE1, NRXN1, PVALB, ID1, KCNJ8, HOXA1, FOXM1, LSS, AKT2, COL11A1, DLL1, PTPA, ITGA3, CA6, MUSK, NDN, MKKS, BBOX1, ASPH, LHX3, COL7A1, CYFIP2, GLI1,
ALAS2, SIX3, CHRNA1, CPLX3, SCNN1G, MCM5, ZFX, DSC3, MARK2, PROK2, AMELY, NUMB, CEBPD, NHS, OCA2, MMD, CDKN1A, PGRMC1, MPIG6B, SATB2, PTPRZ1, IGFBP1, RHOA, MARK3, SPAST,
LARGE1, MASP1, TBX1, NBN, ATXN1, BANF1, RBP4, AKT3, HMX1, FRZB, ANXA3, KRT18, NID1, PITX1, CLEC10A, NUP98, EPHB3, CYP26A1, CAPN10, PARK7, ETS2, PDCD1, CD47, PIK3CG, SULT2B1,
LMNA, PADI4, FURIN, SLC10A1, ACVR1, MCPH1, ANOS1, GDF2

Set: dysostosis
A bone development disease that results_in defective ossification of located_in bone. (Human Disease Ontology, DOID_1934)
